Blood Coagulation Factors
Homo sapiens, Enrichr library PhenGenI Association 2021

Set type: genes mapped to variants associated with a trait
Resource: https://www.ncbi.nlm.nih.gov/gap/phegeni

Genes (150):
CFHR4, GOT2P1, ANKRD6, FAM87A, LY86-AS1, VENTXP2, GADL1, MTND2P17, CYCSP42, HSP90AB7P, MAGEA13P, DLGAP2, ORM1, RPL23P9, RPL3P9, MIR4275, LINC01533, MTND2P8, RGS2-AS1, LCLAT1, IGBP1P5, ERC1, ABO, LEMD1, FBXW11,
RASSF10, CDH2, CNOT6LP1, USP46, VAV2, CTNNA3, CD24P2, RPS26P24, RPS27AP16, RNA5SP73, IMPDH1P4, NDUFA5P5, ZDHHC21, ZFYVE9P1, UBE2D3P4, EPB41L4A, LAPTM4B, RNA5SP471, PLA2R1, PCDH7, FLVCR1, PDGFC, MAGEF1, RPSAP48, ITM2A,
MCF2L, MRPS36P1, CFH, BRINP3, SPATA18, E2F7, MIR4422, CNTN5, ANKRD44, LPCAT2, KATNBL1P2, RAD23BP3, ITGB6, CAPN13, NCKAP5, EIF3E, DCHS2, SAFB2, RAC1P5, MOCS3P2, MRPS35P1, SNRPEP4, NAA35, VPS8, RPL13P11,
SH3RF2, FLJ31662, TBX22, UBE2WP1, PPP1R1AP2, MYL6P3, ASPM, F7, RNA5SP144, ASIC2, LOC101927711, LOC151121, MIR5683, LOC101927967, AR, NAV3, VN1R70P, KPNA4, STAB2, MCF2L-AS1, TSG1, PCLO, RPS17P14, LBH, BNIP1,
LOC101927592, LARP7P4, PDZRN4, LINC02694, ZNF596, PPP1R2C, CACNA2D1, MRPL51P1, ICE2P2, LINC00709, NKAIN3, ZNF101P2, FTH1P21, VN1R23P, SRIP1, KAT6B, CFHR5, SMIM23, RGS2, PDE4D, STIM2, ERICH1, MAPRE1P2, LINC00615, F13A1,
EYS, ADGRB3, PSAT1, STMN2, FTH1P13, TDRP, CYCSP17, LOC102724766, TRAM1, LINC02915, DGCR5, DAB1, VWF, F3, MRPL2P1, F10, LRP12, CFAP263, ZBTB41, BMAL1, GNPATP, ENOX1, YBX1P1, KCNV1, EDA2R
